Organism: Rattus norvegicus
Source: Alliance of Genome Resources disease annotations
Evidence codes: IEA electronic annotation; IEP expression pattern

Associated genes (6):
- Nop14 (NOP14 nucleolar protein): implicated via orthology, IEA based on NOP14 (Sce)
- Pdgfa (platelet derived growth factor subunit A): marker, IEP PMID:17519529
- Pdgfb (platelet derived growth factor subunit B): marker, IEP PMID:17519529
- Pdgfra (platelet derived growth factor receptor alpha): marker, IEP PMID:17519529
- Pdgfrb (platelet derived growth factor receptor beta): marker, IEP PMID:17519529
- Pdpn (podoplanin): marker, IEP PMID:11839536

Disease: oligohydramnios
A placenta disease that is characterized by a deficiency of amniotic fluid sometimes resulting in an embryonic defect through adherence between embryo and amnion.
Identifier: DOID:12215
Synonyms: antepartum oligohydramnios; oligohydramnios - delivered
Parent terms: is a placenta disease; is a Pregnancy Complications
